DLCT6b_104, allen brain
Homo sapiens, Human Reference Atlas ASCT+B tables

Located in: gray matter of forebrain
Organ: allen brain
References: Siletti, Kimberly et al. 2022. "Transcriptomic diversity of cell types across the adult human brain." bioRxiv. https://doi.org/10.1101/2022.10.12.511898; https://doi.org/10.1101/2022.10.12.511898

Gene markers (2):
RP11-467L24.1, TRIM22
